# GOBP__DE_NOVO_PROTEIN_FOLDING

Organism: Homo sapiens
Source: MSigDB 2026.2.Hs, GO biological process

'de novo' protein folding

Members (12):
- DNAJC2 (DnaJ heat shock protein family (Hsp40) member C2)
- ENTPD5 (ectonucleoside triphosphate diphosphohydrolase 5)
- FKBP1A (FKBP prolyl isomerase 1A)
- FKBP1B (FKBP prolyl isomerase 1B)
- HSPA14 (heat shock protein family A (Hsp70) member 14)
- HSPD1 (heat shock protein family D (Hsp60) member 1)
- LONP1 (lon peptidase 1, mitochondrial)
- PBDC1 (polysaccharide biosynthesis domain containing 1)
- SELENOF (selenoprotein F)
- TELO2 (telomere maintenance 2)
- TUBA1A (tubulin alpha 1a)
- UGGT1 (UDP-glucose glycoprotein glucosyltransferase 1)

Exact source: GO:0006458
